# SKI (SKI proto-oncogene)

Organism: Homo sapiens
Source: ChEA3 tissue library, skin
Content: genes co-expressed with the factor in samples of this tissue

Co-expressed genes (300):
MGRN1, NCOR2, NFIX, CIC, PTPN23, TNRC18, MLLT1, PKD1, MEF2D, ZNF865, WDTC1, INF2, PPP1R9B, SAMD4B, NDST1, REXO1, DLGAP4, CTDSP2, LRP10, GNA11, LRP1, NFIC, IQSEC1, PACS1, ATN1,
CDC42BPB, ABCA2, AP2A1, BTBD2, MAPKAPK2, SUN2, WIZ, OSBPL5, ABL1, RP11-1212A22.1, PIP5K1C, SCAF1, CLPTM1, POLR2A, PLXNB2, ZER1, MED16, ULK1, PKD1P1, MTSS2, RERE, ADD1, SORBS3, RAB11FIP3, RARA,
HDAC5, NUCB1, RIN3, RP11-958N24.1, AP2A2, LAMP1, CYB5R3, HSPG2, MAPK7, LRP3, FBRS, SELENON, UBTF, KMT2B, RIPOR1, TRIM8, SCAMP4, PNPLA2, SRCAP, BCL9L, ARHGAP35, TBC1D9B, COL6A2, SIN3B, GRINA,
ANAPC2, HNRNPUL1, ZNF316, HNRNPUL2-BSCL2, MEGF8, TMEM127, PRKACA, SDF4, SEC16A, HDAC7, PIEZO1, TMEM259, RAB11B, ATXN2L, ZMIZ1, SBF1, UPF1, PLXND1, LMNA, SCARF2, CD81, RAPGEF1, ADGRA2, SUPT6H, KDM4B,
CLIP2, MGAT4B, ARHGDIA, ZMIZ2, CNOT3, CTDSP1, COL6A1, GNB1, DAB2IP, ZFAND3, TMEM184B, GNAI2, RAI1, SEPTIN9, DMPK, GNB2, SIX5, PIK3R2, WASF2, EML3, ARHGAP23, TLE5, USP20, PPP1R12C, FURIN,
MEGF6, ZC3H7B, HCFC1, DVL3, PLEKHM2, SLC38A10, ZSWIM8, VASN, KMT2D, LTBP3, LZTS2, ZNF512B, ZYX, MGAT1, FZR1, LMF2, BAG6, SF1, PCNX3, ZDHHC1, EPN1, PKN1, SRRM2, CAPN15, TBC1D17,
CIZ1, THRA, PPP6R1, NLGN2, EVI5L, PCBP1, LAMB2, CAMTA2, CNOT12, ISLR, EPHX1, DNM2, RNH1, RASA3, ANKRD52, AKT2, RP11-603B24.2, MAN2B2, TAOK2, TNK2, ZC3H3, CARM1, GJD3, DLST, PLBD2,
PCDHGB7, TNFRSF1A, RELA, SLIT3, RPTOR, RAB11FIP5, PHRF1, INTS1, ADAMTS10, MAP4, GBF1, MRC2, A4GALT, CDIPT, LTBP4, PEA15, MYO1C, MXD4, GATAD2A, H6PD, TGFB1, GSE1, PRRC2A, PDGFRB, USF2,
RAB35, STARD3, ACAP3, FHIP2B, SNRNP70, TNS2, CASKIN2, TNS1, CUEDC1, PFKL, AHDC1, AC138969.4, FBLN2, MTA1, MARK4, PNPLA6, ATXN7L3, HDAC10, SYMPK, CD276, EMILIN1, RXRA, AEBP1, SYDE1, STAT6,
RAVER1, IRF2BP1, EHD2, PKD1P6, LRP5, ZBTB45, SBNO2, SETD1B, VPS37C, ERGIC1, TFE3, ABHD17A, MIB2, CSNK1D, DYRK1B, TLN1, FKBP8, ZNF592, DGCR2, TOM1L2, CRTC1, METRNL, RAB3IL1, RNPEPL1, LRRC24,
SRC, FLNA, GNA12, UBA1, BAHCC1, ITGB5, ZNF358, LDB1, TNFSF12, KHSRP, NUMA1, CHPF2, TMEM240, SYNGAP1, HSF1, SZRD1, TIMP2, RAB5C, CHMP4B, HGSNAT, POM121C, PCDHGC3, TBKBP1, MBD6, MAP1LC3A,
NIBAN2, MMP2, GPC1, TTC7A, INPPL1, GNAS, ECE1, TPCN1, MLXIP, CHD3, MAP2K7, P4HB, KANK2, MAPRE3, RANBP3, ENG, GAA, EHBP1L1, MAML1, DAPK3, DLG4, AP5Z1, CCDC106, SCRIB, PI4KA
